Ocular Cicatricial Pemphigoid
Homo sapiens, Harmonizome dataset DisGeNET Gene-Disease Associations

disease cluster belonging to disease group vision (Genetic Association Database)

Link: https://www.disgenet.org/browser/0/1/0/C1282359
Set type: disease
Association: gene-disease associations curated from genetic association studies
Measurement: genetic association by data aggregation from genome-wide association and other genetic association studies

Genes (14):
TGFB1, IL4, HLA-DQB1, KLRK1, KLRC4-KLRK1, BSG, TNF, SERPINH1, AKR1C3, SGCA, HLA-DRB1, CSF1, PTGER3, RBM45
